# DG(24:0/0:0/22:4n6)

Organism: Homo sapiens
Source: Harmonizome dataset HMDB Metabolites of Enzymes
Set type: metabolite
Association: protein-metabolite associations by manual literature curation
Measurement: association by literature curation

Genes (108):
AGK, AKAP13, ARAF, ARHGAP29, ARHGAP45, ARHGEF2, ARHGEF28, AWAT1, AWAT2, BRAF, CDC42BPA, CDC42BPB, CDC42BPG, CDIPT, CDS1, CDS2, CEL, CHPT1, CIT, DAGLA, DAGLB, DEF8, DGAT1, DGAT2, DGAT2L6,
DGKA, DGKB, DGKD, DGKE, DGKG, DGKH, DGKI, DGKK, DGKQ, GAL3ST1, GMIP, KSR1, KSR2, LIPC, LIPE, LIPF, LIPG, LPL, MOGAT1, MOGAT2, MOGAT3, MYO9B, PCYT1A, PGS1, PITPNM1,
PLCB1, PLCB2, PLCB3, PLCB4, PLCD1, PLCD3, PLCD4, PLCE1, PLCG1, PLCG2, PLCH1, PLCH2, PLCZ1, PLEKHM1, PLEKHM3, PLPP1, PLPP2, PLPP3, PNLIP, PNLIPRP1, PNLIPRP2, PNLIPRP3, PNPLA2, PNPLA3, PNPLA4,
PRKCA, PRKCB, PRKCD, PRKCE, PRKCG, PRKCH, PRKCI, PRKCQ, PRKCZ, PRKD1, PRKD2, PRKD3, RAF1, RAPGEF2, RASGRP1, RASGRP2, RASGRP4, RASSF1, ROCK1, ROCK2, SGMS1, SGMS2, SLC27A1, STAC3, TNS2,
TRPC3, TRPC6, TRPC7, UNC13A, UNC13B, UNC13C, VAV2, VAV3

Link: http://www.hmdb.ca/metabolites/HMDB56126
